Organism: Homo sapiens
Source: Gene Ontology annotations
Aspect: biological process
Evidence codes: IGI genetic interaction; TAS traceable author statement

Genes annotated directly (4):
- MIR127 (microRNA 127): acts upstream of, IGI with GBA1 (occurs in fibroblast) PMID:25584808
- SCARB2 (scavenger receptor class B member 2): involved in, TAS PMID:25584808
- MIR195 (microRNA 195): acts upstream of or within, IGI with GBA1 (occurs in fibroblast) PMID:25584808
- MIR16-1 (microRNA 16-1): acts upstream of or within, IGI with GBA1 (occurs in fibroblast) PMID:25584808

Further genes annotated to more specific terms (1):
- PRKCD (protein kinase C delta)

GO term: regulation of glucosylceramide catabolic process
Any process that modulates the frequency, rate or extent of glucosylceramide catabolic process.
Identifier: GO:2000752
Synonyms: regulation of glucosylceramide breakdown; regulation of glucosylceramide catabolism; regulation of glucosylceramide degradation
Parent terms: is a regulation of lipid catabolic process
Regulates: regulates glucosylceramide catabolic process
Child terms with annotated genes: positive regulation of glucosylceramide catabolic process (1)
